ribonucleoside-diphosphate reductase complex
Saccharomyces cerevisiae S288C, Gene Ontology annotations

An enzyme complex composed of 2-4 or more subunits, which usually contains nonheme iron and requires ATP for catalysis. Catalyzes the formation of 2'-deoxyribonucleoside diphosphate from ribonucleoside diphosphate, using either thioredoxin disulfide or glutaredoxin disulfide as an acceptor.

Identifier: GO:0005971
Synonyms: ribonucleotide reductase complex; RNR complex
Parent terms: is a oxidoreductase complex; part of cytosol
Aspect: cellular component
Evidence codes: IBA biological aspect of ancestor; IDA direct assay; IPI physical interaction; TAS traceable author statement

Genes annotated directly (4):
- RNR1 (ribonucleotide-diphosphate reductase subunit RNR1): part of, IDA PMID:10716984; IPI PMID:10716984; IBA
- RNR2 (ribonucleotide-diphosphate reductase subunit RNR2): part of, IDA PMID:10716984; IPI PMID:10716984; IDA PMID:11526233
- RNR3 (ribonucleotide-diphosphate reductase subunit RNR3): part of, TAS PMID:10716984; IBA
- RNR4 (ribonucleotide-diphosphate reductase subunit RNR4): part of, IDA PMID:10716984; IPI PMID:10716984; IDA PMID:11526233; IPI with RNR2 PMID:9315670
